# GO0003873 6 phosphofructo 2 kinase activity

Organism: Mus musculus
Source: miEAA, miRWalk GO mature

microRNAs (4):
- mmu-miR-15a-5p
- mmu-miR-324-3p
- mmu-miR-136-5p
- mmu-miR-181b-5p
